glycogen catabolic process
Caenorhabditis elegans, Gene Ontology annotations

The chemical reactions and pathways resulting in the breakdown of glycogen, a polydisperse, highly branched glucan composed of chains of D-glucose residues.

Identifier: GO:0005980
Synonyms: glycogen breakdown; glycogen catabolism; glycogen degradation; glycogenolysis
Parent terms: is a glycogen metabolic process; is a glucan catabolic process
Child terms with annotated genes: glycophagy (8)
Aspect: biological process
Evidence codes: IBA biological aspect of ancestor; IEA electronic annotation; IMP mutant phenotype

Genes annotated directly (5):
- aagr-1 (P-type domain-containing protein): involved in, IMP PMID:20349118
- aagr-2 (P-type domain-containing protein): involved in, IMP PMID:20349118
- aagr-3 (Glucosidase II subunit alpha): involved in, IMP PMID:20349118
- agl-1 (Glycogen debranching enzyme): involved in, IEA; IBA
- pygl-1 (Alpha-1,4 glucan phosphorylase): involved in, IBA

Further genes annotated to more specific terms (8):
- atg-10 (Ubiquitin-like-conjugating enzyme ATG10)
- atg-18 (Autophagy-related protein 18)
- atg-2 (Autophagy-related protein 2)
- atg-3 (Ubiquitin-like-conjugating enzyme ATG3)
- D2085.7 (Integrase)
- epg-6 (Ectopic P granules protein 6)
- epg-7 (Autophagy-related protein 11 C-terminal domain-containing protein)
- lgg-3 (Ubiquitin-like protein atg-12)
